HUNK (hormonally up-regulated Neu-associated kinase)
Homo sapiens, KEA3, Cheng.PPI library

Content: binding partners compiled by Cheng and colleagues

Interacting proteins (5):
- CFL1 (cofilin 1)
- LNX1 (ligand of numb-protein X 1)
- PPP2CA (protein phosphatase 2 catalytic subunit alpha)
- PPP2R1A (protein phosphatase 2 scaffold subunit Aalpha)
- RABEP1 (rabaptin, RAB GTPase binding effector protein 1)
